abdominal segment 8 anterior compartment
Drosophila melanogaster, FlyBase phenotype annotations (phenotypic class, or the anatomical structure affected)

Any embryonic segment anterior compartment (FBbt:00111533) that is part of some abdominal segment 8 (FBbt:00000029).

Identifier: FBbt:00007622
Parent terms: is a embryonic segment anterior compartment; part of abdominal segment 8; part of parasegment 13

Genes whose perturbation gives this phenotype (2):
- sdk (sidekick): sdk<MB05054> (pupal stage) PMID:31353316
- sqh (spaghetti squash): sqh<SuperNova-Red> (pupal stage, conditional) PMID:31353316
